Disease: parietal foramina
Species: Homo sapiens
Database: Alliance of Genome Resources disease annotations
Description: An inherited neural tube defect that is characterized by enlarged openings in the parietal bones of the skull, has material basis in mutation in the ALX4 gene or MSX2 gene.
Identifier: DOID:0060285
Synonyms: Caitlin marks; Catlin marks; Cranium Bifidum, Hereditary; Cranium Bifidum Occultum; Enlarged Parietal Foramina; foramina parietalia permagna
Parent terms: is a neural tube defect; is a Encephalocele
Evidence codes: IAGP association of genotype and phenotype; IEA electronic annotation

Associated genes (2):
- MSX2 (msh homeobox 2): implicated, IAGP | implicated via orthology, IEA based on Msx2 (Mmu)
- ALX4 (ALX homeobox 4): implicated, IAGP | implicated via orthology, IEA based on Alx4 (Mmu)
